Herpes zoster oticus
Homo sapiens, Enrichr library Rare Diseases AutoRIF Gene Lists

Set type: genes associated with a disease
Resource: https://amp.pharm.mssm.edu/geneshot/

Genes (28):
- AFP (alpha fetoprotein)
- ITCH (itchy E3 ubiquitin protein ligase)
- CRP (C-reactive protein)
- CD4 (CD4 molecule)
- MSN (moesin)
- KL (klotho)
- C2 (complement C2)
- MARS1 (methionyl-tRNA synthetase 1)
- GAL (galanin and GMAP prepropeptide)
- RHO (rhodopsin)
- REN (renin)
- PRKCG (protein kinase C gamma)
- KIN (Kin17 DNA and RNA binding protein)
- COIL (coilin)
- BCR (BCR activator of RhoGEF and GTPase)
- ABR (ABR activator of RhoGEF and GTPase)
- MVD (mevalonate diphosphate decarboxylase)
- POMC (proopiomelanocortin)
- ANG (angiogenin)
- GPHN (gephyrin)
- COPA (coat protein complex I subunit alpha)
- SST (somatostatin)
- MOS (MOS proto-oncogene, serine/threonine kinase)
- ABO (ABO, alpha 1-3-N-acetylgalactosaminyltransferase and alpha 1-3-galactosyltransferase)
- ICAM1 (intercellular adhesion molecule 1)
- PRKN (parkin RBR E3 ubiquitin protein ligase)
- POLE (DNA polymerase epsilon, catalytic subunit)
- GFAP (glial fibrillary acidic protein)
